GO term: cohesin complex
Species: Nakaseomyces glabratus CBS 138
Database: Gene Ontology annotations
Description: A protein complex that is required for sister chromatid cohesion in eukaryotes. The cohesin complex forms a molecular ring complex, and is composed of structural maintenance of chromosomes (SMC) and kleisin proteins. For example, in yeast, the complex is composed of the SMC proteins Smc1p and Smc3p, and the kleisin protein Scc1p. In vertebrates, the complex is composed of the SMC1 (SMC1A or SMC1B) and SMC3 heterodimer attached via their hinge domains to a kleisin (RAD21, REC8 or RAD21L) which links them, and one STAG protein (STAG1, STAG2 or STAG3).
Identifier: GO:0008278
Synonyms: SMC/kleisin ring complex
Parent terms: is a protein-containing complex; part of chromosome
Aspect: cellular component
Evidence codes: IEA electronic annotation

Genes annotated directly (3):
- CAGL0F02079g: part of, IEA
- CAGL0C04433g: part of, IEA
- REC8 (Rec8p): part of, IEA
